Curated Gene Ontology annotations of one organism
Evidence codes: EXP inferred from experiment; IDA direct assay

defense response (biological process, GO:0006952)
- P05422 (Dermorphin-1): involved in, IDA PMID:7287299
- P05421 (Dermorphin-2): involved in, IDA PMID:7287299

defense response to Gram-negative bacterium (biological process, GO:0050829)
- P83578 (Proteinase inhibitor PSKP-1): involved in, IDA PMID:15153102

neuropeptide signaling pathway (biological process, GO:0007218)
- P05422: involved in, IDA PMID:7287299
- P05421: involved in, IDA PMID:7287299

endopeptidase inhibitor activity (molecular function, GO:0004866)
- P83578: enables, IDA PMID:15153102

opioid peptide activity (molecular function, GO:0001515)
- P05422: enables, IDA PMID:7287299
- P05421: enables, IDA PMID:7287299

extracellular region (cellular component, GO:0005576)
- P80278 (Dermaseptin-S2): located in, EXP PMID:8306981
- P83579 (Proteinase inhibitor PSKP-2): located in, IDA PMID:15153102
- P83578: located in, IDA PMID:15153102
- F7UI85 (Phylloseptin-S2): located in, EXP PMID:23967105
- F7UI84 (Phylloseptin-S1): located in, EXP PMID:23967105
- P80279 (Dermaseptin-S3): located in, EXP PMID:8306981
- C0HJF6 (Tryptophyllin-1): located in, EXP PMID:23518460
- P80280 (Dermaseptin-S4): located in, EXP PMID:8306981
- PLX-S (Phylloxin-S1): located in, EXP PMID:15927704
- F7UI88 (Medusin-S1): located in, EXP PMID:23967105
- DRT-S (Dermatoxin-S1): located in, EXP PMID:15927704
- P05422: located in, IDA PMID:7287299
- Q7T3K7 (Dermaseptin-S8): located in, EXP PMID:14599725
- F7UI86 (Phylloseptin-S3): located in, EXP PMID:23967105
- Q1EN15 (Atypical cationic antimicrobial peptide): located in, EXP PMID:16401077
- Q7T3K8 (Dermaseptin-S7): located in, EXP PMID:14599725
- F7UI87 (Phylloseptin-S4): located in, EXP PMID:23967105
- Q7T3K9 (Dermaseptin-S6): located in, EXP PMID:14599725
- P80281 (Dermaseptin-S5): located in, EXP PMID:8306981
- P24302 (Dermaseptin-S1): located in, EXP PMID:1909573; located in, EXP PMID:8306981
- P05421: located in, IDA PMID:7287299

Organism: Phyllomedusa sauvagii
